# HT1197 URINARY TRACT

Organism: Homo sapiens
Source: Enrichr library Cancer Cell Line Encyclopedia
Set type: genes highly expressed in a cancer cell line relative to other lines
Resource: https://portals.broadinstitute.org/ccle/home

Genes (183):
LOC100506553, LOC100505659, LOC151760, ZNF410, CCL27, VGLL3, ADIG, SPRR1B, LAIR2, LOC100498859, LOC148145, HIC2, ASAP3, B3GAT1-DT, NPY4R, CLEC7A, C5orf58, TNFRSF10C, CHCT1, HYAL4, PICSAR, NAA11, IQCF6, LILRA4, PLCXD3,
LOC100506003, TPPP2, LOC100506428, LOC100506406, NALCN, LILRB5, LRTM2, LOC221122, DAW1, ZPLD1, SH2D1B, MYO7A, PP14571, UBR4, NLRP7, TINCR, GPR37L1, LY6G6C, JCAD, LOC100505683, SIGLEC5, SLC1A6, CYP11A1, KANK4, GRAMD2A,
SLC22A6, FBN2, IQCF2, TMPRSS11E, PKD1L2, ZNF300P1, NXF5, CFAP107, PATE1, UACA, DTNB, LOC100505978, LOC127841, RAB12, GJA5, KRT24, LOC100505983, GOT1L1, EPHA1, SIGLEC16, LOC100506914, GLB1L3, MOB3B, C10orf67, FLJ35024,
KHDC1L, IGFL2, KRT33B, BBS9, TSKS, UPK1B, GFOD1, LOC100507630, FLJ43390, FSHB, SPRR3, LYPD3, TNXB, SMCO3, MPP7, CRYBG2, ANKFN1, FLVCR2, ODAPH, SIRPB2, LOC100507146, LOC100505875, LOC100506418, GARIN4, ITIH5,
TRIML2, TAC4, LOC340107, HSF2BP, SNORD8, SMIM5, ABCA12, KATNBL1, CFAP100, CALB1, PCDHA2, ART4, SLC27A6, CLDN6, SLCO2A1, STAT4, ZAN, OLR1, PCDH11Y, DRC7, DSG1, TMEM52B, LOC100507525, SPAG8, FAM238C,
SCT, CTAGE1, MAP1LC3C, CSF2RA, ZNF765, LOC283404, LOC100507140, PRR9, PIWIL2, TNNT3, RGS9, ENDOU, FYB1, HSPB9, LOC728730, ACOX1, KRTAP4-9, MDM2, CST5, MYH15, DCAF4L1, CCL21, SPTLC3, PROM2, KAT14,
DSCR8, ALOXE3, BFSP1, HSD3B1, CALR3, SYT16, VXN, ADAMTSL4, ENPP7, FDX1, DSPP, CD99P1, SSX3, IL36RN, ATG9B, SIGLEC11, DAOA, LOC100506599, KIF9-AS1, ABCG2, LOC100505878, C4BPB, KLF8, IL20RB, ACKR2,
PRB1, TMEM105, KRABD5, LOC100507429, LOC149134, LAMA2, LOC100506790, SLITRK1
